Organism: Homo sapiens
Source: miEAA, GO Annotations indirect mature

microRNAs (3):
- hsa-miR-1-3p
- hsa-miR-124-3p
- hsa-miR-148b-3p

microRNA set: tolerance induction dependent upon immune response (GO:0002461)
